carcinoma, squamous cell; head and neck neoplasms; squamous cell carcinoma
Homo sapiens, Harmonizome dataset GAD Gene-Disease Associations

disease cluster belonging to disease group cancer (Genetic Association Database)

Set type: disease
Association: gene-disease associations curated from genetic association studies
Measurement: genetic association by data aggregation from genome-wide association and other genetic association studies

Genes (40):
- ABCB1 (ATP binding cassette subfamily B member 1)
- ADH1B (alcohol dehydrogenase 1B (class I), beta polypeptide)
- ADH1C (alcohol dehydrogenase 1C (class I), gamma polypeptide)
- ADH7 (alcohol dehydrogenase 7 (class IV), mu or sigma polypeptide)
- ALDH2 (aldehyde dehydrogenase 2 family member)
- BAX (BCL2 associated X, apoptosis regulator)
- BCL2 (BCL2 apoptosis regulator)
- CASP8 (caspase 8)
- CHEK2 (checkpoint kinase 2)
- CLPTM1L (CLPTM1 like)
- CYP1A1 (cytochrome P450 family 1 subfamily A member 1)
- CYP1B1 (cytochrome P450 family 1 subfamily B member 1)
- CYP2A13 (cytochrome P450 family 2 subfamily A member 13)
- CYP2E1 (cytochrome P450 family 2 subfamily E member 1)
- DELEC1 (deleted in esophageal cancer 1)
- DNMT3B (DNA methyltransferase 3 beta)
- EPHX1 (epoxide hydrolase 1)
- ERCC2 (ERCC excision repair 2, TFIIH core complex helicase subunit)
- GSTM1 (glutathione S-transferase mu 1)
- GSTP1 (glutathione S-transferase pi 1)
- GSTT1 (glutathione S-transferase theta 1)
- IGFBP7 (insulin like growth factor binding protein 7)
- IL10 (interleukin 10)
- LIMD1 (LIM domain containing 1)
- MIR146A (microRNA 146a)
- MIR149 (microRNA 149)
- MIR196A2 (microRNA 196a-2)
- MIR499A (microRNA 499a)
- MTHFR (methylenetetrahydrofolate reductase)
- MTR (5-methyltetrahydrofolate-homocysteine methyltransferase)
- MTRR (5-methyltetrahydrofolate-homocysteine methyltransferase reductase)
- NAT1 (N-acetyltransferase 1)
- NQO1 (NAD(P)H quinone dehydrogenase 1)
- PTGS2 (prostaglandin-endoperoxide synthase 2)
- RB1 (RB transcriptional corepressor 1)
- TERT (telomerase reverse transcriptase)
- TP53 (tumor protein p53)
- TP53BP1 (tumor protein p53 binding protein 1)
- VDR (vitamin D receptor)
- XRCC1 (X-ray repair cross complementing 1)
